Disease: Acute cerebral ischemia
Species: Homo sapiens
Database: DisGeNET, all sources
UMLS: C2215101
Class: Disease or Syndrome

Score below 0.1, mostly text-mined (47):
HIF1A, ADRB2, VEGFA, ADRB1, AR, COX8A, CRK, MAPK14, ACE, GMFB, IGF1, IL6, ITGAL, ITGB2, KCNK2, LEP, MMP2, CD200, NGF, NRGN, NR4A2, PLAT, MAPK1, MAPK3, SHBG,
TEK, TNF, TWIST1, CXCR4, AIMP2, TP63, SELENBP1, XPR1, GRAP2, AHSA1, SIRT2, RNF19A, POLDIP2, KCNK10, CCHCR1, LRRC4, IS1, TSPAN33, CENPS, MIR145, MIR15A, MIR381
